Organism: Mus musculus
Source: Gene Ontology annotations
Aspect: biological process
Evidence codes: IEA electronic annotation; ISO sequence orthology

Genes annotated directly (1):
- Nectin2 (nectin cell adhesion molecule 2): involved in, IEA; ISO

GO term: coreceptor-mediated virion attachment to host cell
The process by which a virion attaches to a host cell by binding to a co-receptor on the host cell surface.
Identifier: GO:0046814
Synonyms: virion attachment, binding of host cell surface coreceptor
Parent terms: is a virion attachment to host cell
